Abnormal saccadic eye movement
Homo sapiens, DisGeNET, all sources

UMLS: C0234649
Class: Anatomical Abnormality

Score 0.1 to 0.3 (17):
KIF1A, CSF1R, FXN, ITPR1, MAPT, NDUFB8, NDUFS2, SCP2, SURF1, SCO2, TUBB3, PNKP, NDUFAF3, TMEM216, INPP5E, GBA2, C19orf12
